# spinocerebellar ataxia type 13

Organism: Homo sapiens
Source: GenCC gene-disease validity submissions

Genes (1):
- KCNC3 (potassium voltage-gated channel subfamily C member 3): definitive (autosomal dominant, ClinGen) PMID:16501573 PMID:18448641; strong (autosomal dominant, Genomics England PanelApp); strong (autosomal dominant, Labcorp Genetics (formerly Invitae)) PMID:16501573 PMID:18592334; supportive (autosomal dominant, Orphanet); 2 more

Identifier: MONDO:0011529
